Severe autosomal recessive muscular dystrophy of childhood - North African type (disorder)
Homo sapiens, DisGeNET, all sources

UMLS: C0410173
Class: Disease or Syndrome

Score 0.3 or more (1):
- SGCG (sarcoglycan gamma)

Score below 0.1, mostly text-mined (13):
- DMD (dystrophin)
- SGCA (sarcoglycan alpha)
- DYSF (dysferlin)
- BCL2 (BCL2 apoptosis regulator)
- CAPN3 (calpain 3)
- MAP3K8 (mitogen-activated protein kinase kinase kinase 8)
- GJB2 (gap junction protein beta 2)
- LAMA2 (laminin subunit alpha 2)
- SULT1E1 (sulfotransferase family 1E member 1)
- TP53 (tumor protein p53)
- UTRN (utrophin)
- SSPN (sarcospan)
- GJB6 (gap junction protein beta 6)
